Organism: Mus musculus
Source: Enrichr library Allen Brain Atlas
Set type: genes expressed above or below the brain average in a brain structure
Resource: http://www.brain-map.org/

Up-regulated or higher (301):
Pir, Mical1, Hsd11b1, Cyfip2, Fhod3, Hddc3, Blnk, R3hdm1, Ptpn11, Vmp1, Myl4, Atp2a2, Arhgap32, Hoxc12, Qtman, Igsf9b, Kcnh7, Scn1b, Pknox2, Kcnh5, Ppme1, Cdkl5, Jdp2, Ppp1r3f, Slc12a5,
Cacnb4, Sun1, Ccdc86, Adrb1, Pdlim7, Gnl1, Ncf2, E2f3, Plcxd2, Atp2b2, Polr3h, Akap6, Chrnd, Rnf214, Stx1a, Nectin3, Rsad1, Mrpl48, Susd3, Vps8, Gpcpd1, Lrrc57, Nexn, Neto2, Pou5f2,
Leng9, Tnrc18, Acrv1, Soat2, CXORF56, Atxn1, Tspan11, Mapk10, Cryzl1, Ticam2, Bmal1, Zfp637, Cdc26, Irgq, Golga7b, Dnajc21, Tsen34, Smtnl1, Gask1b, Chac1, KIAA1715, Ppm1l, Ccdc81, Top2b, Mras,
Tmem14a, Pcdhb4, Ttll11, Anxa11, Tmem132d, Hgf, Zdhhc2, Arl5c, Zfp830, Elp2, Hdhd5, Ammecr1l, Kcnb1, Herpud1, Clspn, Cacng2, Mast3, Dlgap1, Eya4, Ecd, Satb2, Mical3, Ddx27, Prex1, Sidt1,
Stard8, Itgav, Extl3, Tnpo2, Ndfip2, Brsk1, Sytl2, Pik3r5, Cry2, Pdp1, Katnal1, Kctd11, Mtpn, Dync2i1, Dnase2b, Mettl3, Krt77, Rorb, Ralbp1, Safb, Synpo2l, Rnf8, Amigo1, Bhlhe40, Ccdc92,
Myrip, Cntn3, Sort1, Pitx3, Mmadhc, Hrh2, Zbed3, Fam3c, Nqo1, Zmynd15, Apba2, Lasp1, Vps26c, Ly6e, Jsrp1, Mtus2, Hes1, Uvrag, Dact2, Stub1, Myo5a, Adam33, Nos3, Cux2, Bcas2,
Slc30a4, Fbxl3, Gsc2, Wnt10a, Abcd2, Rhbdl3, Rftn2, Coch, Tnnt3, Cyrib, Aifm3, Tspan17, Gcc1, Ptpn23, Satb1, Per1, Prickle1, Tmem215, Hr, Tmem11, Ppid, Sgtb, Rpap3, Efna5, Sorcs1,
Pik3r1, FAM205A, Fam8a1, LOC100129361, Wee1, Spire1, Hecw2, Fbxo41, Kcnt2, Adamts9, Wwc2, Ctnna2, Camk1g, Cdh20, Mical2, Atg4c, Foxo3, Arhgef25, Abtb1, Setd2, Ferry3, Zfp281, Sumo1, Dusp3, Kcnq5,
Drp2, Hao2, Ap4s1, Dpep3, Gart, Atoh8, Ypel3, Spats2l, C17ORF96, Akirin1, Entpd1, Dpp8, Il17ra, Ssr4, Psmg3, Tlnrd1, Apbb1, Trak2, Pip5k1c, Cdh12, Slc9a9, Ptn, Or10j5, Adra1a, Oip5,
Tmem86a, Insm2, Rbm6, Aire, Wdr33, Kdm2a, CCL21, R3hdm2, Efhd2, Sntg1, Col19a1, ZNF91, Dut, Faf2, Pamr1, Gca, Ros1, Rgs4, Ntm, Cav2, Dpy19l1, Hes5, Aco1, Hs6st3, Tmem33,
Afap1l1, Fadd, Pitpnm2, Ttc7, Pak5, Acvr1b, Tbc1d30, Myo9b, Gipc1, Arnt, Lrp1, Sfmbt1, Rab11fip4, Dcbld2, Tnfrsf11a, Usp10, Rhobtb2, Ccng1, Atp1a1, Snw1, Zbtb45, Rp9, Aggf1, Raph1, Bmf,
C11ORF57, Hdlbp, Dennd5b, Stac2, Tanc2, Pak1, Hoxa3, Ppp2r2c, Gnl2, C17ORF59, Timm8b, Spag5, Unc13a, Kif5c, Gba2, Sema4f, Rmnd5a, Wnt9a, Abcb6, Fgfr1op2, Aurka, KIAA1549L, Vps72, Cbx6, Rgs7,
Srpx

Down-regulated or lower (300):
A2m, Aarsd1, Abcg2, Abhd4, Adam28, Adamts16, Adamts2, Adcy5, Adh7, Ak8, Akna, Akr1d1, Amdhd2, Amigo2, Ampd3, Amy2b, Ankrd29, Apeh, Hap1, Apool, Aqp4, Arhgap36, Arhgef10, Art4, Atf3,
Atic, Atp11a, Atp13a4, Atp5pf, Avil, Axin1, Baiap3, Bambi, Bcs1l, Bpifa1, C15ORF26, C1ql2, C1qtnf6, C8ORF37, Ca2, Cachd1, Cacng5, Calb2, Carhsp1, Ccdc106, Ccdc78, Cd74, Cdc42ep5, Cdh23, Cdkn2c,
Chad, Chrm5, Chst2, Ciao1, Clic6, Cln3, Cmtm5, Cmtm8, Col5a2, Col9a1, Cp, Cpt1a, Daam2, Dbi, Dcaf10, Dcn, Ddc, Dlk1, Dlx2, Dnase2a, Dppa4, Dpysl3, Dpysl5, Ece2, Eddm3b,
Efcab7, Ehd4, Elmo1, Elmo3, Elof1, Eml6, Endod1, Enox2, Entpd2, Evi2a, Exosc3, F2r, Fa2h, Fabp7, Fads1, Fam161a, Fbxl4, Fcgrt, Fgfr1, Fhl1, Fnta, Fstl1, Fstl5, Fzd8, Galr1,
Gatm, Gch1, Gdpd2, Gemin4, Get1, Gfap, Gfra1, Gfus, Glb1l3, Glo1, Glp1r, Glra1, Glra2, Glra3, Gltp, Glud1, Gmps, Gphn, Gpn3, Gpr101, Gpr108, Gpr139, Gpr171, Gpr37, Gpx3,
Grb10, Ngb, Hand1, Higd1a, Hmga1, Hmgcs2, Hopx, Hpcal1, Hs6st2, Htr2c, Igf2, Il17rb, Il17rc, Inpp4b, Isl1, Isoc1, Itih3, Jarid2, Jmjd8, Kcne4, Kcnh8, Kcnj13, Kcnk13, Kctd9, Ldlr,
Lgals8, Lhfpl3, Lhx5, Lmbr1l, Lrig1, Macrod1, Mageb1, Maged2, Magel2, Maob, Mapkap1, Ebf3, Masp2, Med8, Mep1b, Mettl21a, Mgmt, Mgp, Mid1, Mki67, Mlc1, Mmp15, Mog, Mag, Mtss1,
Mylk, N4bp2, Ncam1, Necab2, Nfe2l2, Nfyc, Nit2, Nnat, Nrg4, Nrp2, Nts, Odad4, Oprm1, Or6s1, Os9, Pabpc4, Pacs2, Palb2, Panx3, Pard6g, Pbx3, Pcbp3, Pcdhb1, Pcsk6, Pdlim2,
Peg10, Pgm1, Pigv, Pknox1, Pla2g7, Pnck, Pnoc, Pofut2, Ppp2r2b, Prdx6, Prkca, Prr5l, Pmp22, Qki, Rasgrp3, Rbm4, Rbm47, Rbp1, Rcbtb2, Rec8, Ret, Rfk, Rftn1, Rgs3, RNASET2,
Rsu1, S100a16, Samhd1, Scand1, Scg2, Sdc2, Sdc4, Sebox, Selenop, Sema6d, Sla, SERPINB1, Serpinf1, Serping1, Serpinh1, Sgpp1, Shisal1, Slc10a4, Slc13a3, Slc17a6, Slc22a12, Slc25a24, Slc34a1, Slc38a4, Slc39a12,
Slc4a2, Slc5a3, Slc6a11, Slc6a4, Slc8a3, Smoc1, Smtn, Sntb1, Snx20, Snx22, Sox13, Sparc, Spint2, Srebf1, Srpra, Stab1, Stat3, Stk32a, Suv39h2, Syt10, Tacr3, Tbc1d4, Tfpi, Tgfb2, Th,
Tmem106c, Tmem176a, Tmem205, Tmem63a, Tmub1, Tmx1, Tppp3, Tube1, Tulp4, Txnip, Tyr, Vangl2, Vat1, Vat1l, Vim, Vsx2, Wscd1, Ythdf2, Zbtb20, Zcchc12, Zfhx3, Zfp423, Zfp521, Zfp618, Zng1

Set: layer 5 of PCx
